Organism: Rattus norvegicus
Source: Gene Ontology annotations
Aspect: biological process
Evidence codes: ISO sequence orthology

Genes annotated directly: involved in, ISO (7):
- Cyp2c6 (cytochrome P450, family 2, subfamily C, polypeptide 6)
- Cyp2e1 (cytochrome P450, family 2, subfamily e, polypeptide 1)
- LOC134485234 (cytochrome P450 2C6-like)
- Cyp3a2 (cytochrome P450, family 3, subfamily a, polypeptide 2)
- Cyp2d4 (cytochrome P450, family 2, subfamily d, polypeptide 4)
- Cyp1a2 (cytochrome P450, family 1, subfamily a, polypeptide 2)
- Cyp2c6v1l1 (cytochrome P450, family 2, subfamily C, polypeptide 6, variant 1 like 1)

GO term: monoterpenoid metabolic process
The chemical reactions and pathways involving monoterpenoid compounds, terpenoids having a C10 skeleton.
Identifier: GO:0016098
Synonyms: monoterpenoid metabolism
Parent terms: is a terpenoid metabolic process
